negative regulation of smooth muscle cell chemotaxis (GO:0071672)
Homo sapiens, miEAA, GO Annotations mature

microRNAs (1):
hsa-miR-34a-5p
